Transcription factor: TCF7 (transcription factor 7)
Organism: Homo sapiens
Source: ChEA3, ReMap ChIP-seq library
Content: genes near the strongest ChIP-seq peaks of the factor, merged over experiments

Putative targets (1448):
MIR155, BHLHE40-AS1, BHLHE40, MIR155HG, H3C4, H4C4, H2AC7, GP1BB, MIR4736, H2BC7, FSCN1, MIR142, UBC, TSPOAP1, TMSB4X, MIR5188, ACTB, SNORD3J, HNRNPF, H4C5, MT-TG, MT-ND3, MT-TR, MT-ND4L, MT-ND4,
MT-CO3, PTPRC, MT-ATP6, RHOH, MT-ATP8, MT-TK, MT-TH, MT-TS2, MT-TL2, MT-ND5, MT-CO2, MT-TD, MT-TS1, MIR612, MT-CO1, MT-TY, MT-TC, MT-TN, MT-TA, MT-TW, NEAT1, MT-ND2, MT-TM, MT-TQ, MT-TI,
TSPOAP1-AS1, SUPT4H1, MT-ND1, MT-TL1, MT-ND6, SEPTIN5, MT-TE, MT-CYB, AXIN2, H2BC6, MT-TT, MT-TP, MT-RNR2, MT-TV, MT-RNR1, MT-TF, HES1, MALAT1, CASC19, CCDC116, SDF2L1, RNU5E-1, PHF19, RNU5E-4P, H2BC8,
H2BC5, H2AC8, YDJC, HNRNPLL, H1-4, RNU6-927P, TRAJ12, TRAJ11, TRAJ10, TRAJ13, TRAJ14, TRAJ9, TRAF4, TRAJ16, TRAJ7, TRAJ17, TRAJ18, TRAJ19, TRAJ20, TRAJ6, RN7SL215P, TRAJ21, JCHAIN, TRAJ5, TRAJ22,
IL10, UTP3, TRAJ23, TRAJ24, TRAJ4, MIR301B, TRAJ3, EPHA2, TRAJ25, TRAJ26, TRAJ2, MIR130B, USP3, TRAJ1, TRAJ27, H3C6, TRAJ28, TRAJ31, TRAJ30, TRAJ29, TRAC, TRAJ32, GPR15, TRAJ33, AAAS,
SH2B3, TRAJ34, MRPL39, RCSD1, RN7SL28P, CCDC85B, FOXO3, TRAJ35, TCF3, LINC01348, FIBP, ZNF487, RNU6-752P, RFTN1, TRAJ36, TANGO2, LINC02332, ARVCF, OAZ1, JSRP1, TLCD1, TRAJ37, RNU6-859P, MIR21, CTSC,
TRAJ38, TRAJ39, ZBTB7B, FLOT1, IER3-AS1, TCF7, SLC2A1-DT, HEMGN, SLC2A1, SRSF1, IER3, TRAJ40, FOSL1, NEK8, MIR185, TRAJ47, TRAJ46, TRAJ45, TRAJ44, TRAJ43, TRAJ42, TRAJ41, RN7SL2, WDR74, RNU2-2,
SOCS2-AS1, TRAJ48, RPS2, SNHG9, SNORA78, RNF151, TBL3, LMO2, SOCS2, ZFP36L1, SNORA64, TRAJ49, SMIM29, MIR4469, IKZF3, GALE, SNORA10, SNORD4B, DENND4A, HES4, YWHAQ, ISG15, LENEP, ZPBP2, SNORD42A,
HOOK3, NOS3, LINC02425, RNU6-520P, TRAJ50, AUP1, RNF170, HTRA2, RNU5F-1, SNORD4A, KCNH2, DDIT4-AS1, TRMO, DDIT4, RNU6-784P, CCDC106, SNORD22, CPOX, WDR24, AFF1, NDUFB10, VEZF1, RUFY3, SNORD30, MIR6835,
JMJD8, RN7SL353P, RNU5E-6P, ABHD16A, CXXC5-AS1, CXXC5, FBXL16, METRN, ANTKMT, CCR7, CD70, CTSW, MIR4646, MRPL40, SNORD28, RN7SL806P, HSP90AB1, DQX1, ATG9B, SNORD27, ZNF250, SNORD26, RNU6-450P, SNORD25, NOXO1,
GFER, SCRT1, TMPO-AS1, B3GALNT2, SNORD42B, SNHG1, TRAJ52, SLC3A2, HMGA1, TMPO, MIR4645, ZNF581, MPEG1, SLC12A6, STUB1, ABCB8, ZNF580, RNF187, RPL3L, NANOS3, ZMYND8, GCSAM, CTSZ, KCTD2, LY6G6F,
MIR4505, RN7SL42P, IRF1, NOP10, RPL23A, USP6NL, NUTM1, LMNB1-DT, HAGHL, CCDC78, LMNB1, PHF13, FLAD1, ZNF703, RNU6-362P, MIR6074, RNU5D-1, MAZ, HEXB, MTF2, MIR4321, RHBDL1, STX5, PLCL2-AS1, ASIC3,
KLHL21, MIR3175, PIK3R5, LYPLA2, IRF2BP2, TUBB, LINC02453, RAB34, AMH, ARID3A, ZNF696, SP7, ZNF280D, TPCN1, DRC10, MIR548AC, PDE4A, HOXB5, WDR90, RHOT2, H1-3, ATP6V0B, ENC1, RN7SL3, RNU1-108P,
SYNGR3, CATSPERH, MIR4647, TRAJ53, VPS51, DDAH2, IL40, PEAK3, HMGCL, MDC1, MIR23A, CTSB, LINC01311, ZBTB38, MIR27A, UTP11, JADE1, CBFA2T3, TRAJ54, MIR24-2, H3C11, H1-5, RNU7-1, RN7SL672P, KISS1R,
GPR84, C12orf57, H4C13, NEMF, LY6G5C, SLC4A2, MIR4666A, RN7SL632P, TUBB1, EFEMP2, DPP9, GADD45A, SPI1, HOXB4, AMN1, KIF22, HLCS, SMAD3, MINCR, CD69, MIR10A, CCND2, CDC37, SCARB1, TIPARP,
CDKN1A, POLI, CDK5, H2AC6, R3HDM4, DEGS1, DUSP10, MIR4258, TIPARP-AS1, H2BC4, PANDAR, LY6G6E, IL19, DPH2, CHD2, RN7SL573P, LINC01841, RN7SL649P, TRAJ56, SLC52A2, LINC01623, PTGES, PPIL2, FHL3, B4GALT2,
SCARNA2, CIRBP, CKS1B, ERF, PTPN6, SLC25A1, RNU7-29P, H2AC16, PPP3CC, TRAJ57, LY6G6C, KIAA2013, RNU6-194P, ZFPL1, VAMP2, ZNF609, TRMT1, NACC1, CDCA5, CATSPERQ, GUK1, SHC1, LY6G6D, EGFL8, RNU4-2,
PTP4A2, SPRED2, SLC35B2, GTF2I, MIR17HG, LINC02240, THAP7-AS1, TRIM28, HSPA1B, SNHG32, DOK1, THAP7, CPPED1, RN7SL525P, MPIG6B, COPZ1, MCRIP2, BTBD19, NFE2, EGR1, ACY3, U2AF2, RNU4-1, TRAJ58, GPANK1,
LY6G5B, TNFRSF8, CD58, PPT2-EGFL8, LSM2, HOXB3, HMGN4, SP110, LINC01635, TNFAIP3, HOXB6, C11orf68, PTGIR, SNORD48, CCND2-AS1, MAP3K1, MIDN, DRAP1, METTL26, CIRBP-AS1, BATF, LINC00158, PPT2, NFKBIZ, GPR55,
TRAJ59, ZMYND19, DPH7, MIR6721, MAN1A1, PRRT2, H4C9, CSNK2B, NR2C1, SEC24C, PRRT1, MIR6807, HCG20, SNX1, CHMP2A, CIAO2A, LINC02498, FKBP5, ZBTB45, CLDND1, C21orf91-OT1, SNORD118, SACK1A, ITPKA, TRAJ61,
MIR6503, PERM1, MIR4487, ATP5F1D, TOMM6, FRS3, ELK4, TM7SF2, RABGAP1L, INPP5F, PER1, MIR5010, PIM2, RN7SL679P, MIR17, SNAP29, MAPK1, NAA15, CLIC1, MIR3652, MIR18A, STAT1, AHNAK, MSH5, HSP90B1,
MSH5-SAPCD1, ZYG11A, TMEM167B, PI4KA, MIR19A, DAPK1, HSPA1L, HSPA1A, MEIS2, DYNLT4, IGF2BP3, ZNF385A, MREG, TLX2, MIR20A, H2BC26, LINC00339, ABHD16B, SNORD52, MIR19B1, FBXL6, ZNF692, NDUFC1, DUSP22, DGAT1,
MIR92A1, GSK3A, ZNF784, FAM3C, H2AC25, CBARP, F12, SERTAD2, MIR567, MS4A6A, ZEB2-AS1, CLECL1, MIR3189, HOXB8, ATP5F1E, VARS1, PSMA6, MIR3193, GNG8, TPD52L2, ID1, EPS15, PRICKLE4, LINC01686, CASS4,
E4F1, MOB4, GRK6, RNU6-497P, SYNGR2, WDR37, ZC3HAV1, RIPPLY3, TP53BP2, PITHD1, RGS1, UXT, YES1, ARL4A, ELOA-AS1, SERPINB1, IDI1, LMBR1, PRR14, TRIM8, UXT-AS1, RNU6-118P, RNU1-2, RNU6-563P, NARS1,
TMEM107, TRDV3, SERPINB9P1, CD164, ZNF689, TBPL1, PARD6B, H2AC11, ADGRE5, HSPD1, TEX48, ZKSCAN5, MED1, RCOR1, YPEL1, ATP5PD, CDK12, GJC2, H2BC11, ZNF398, MIR4653, SP140, ZNF425, MIR1181, MAN2C1,
PRR7, H4C6, TANK, MDM2, TBX6, RASGRP4, LPXN, SUSD1, PGP, AGPAT1, UBE2M, MGAT2, PSD, RPL36AL, CBLB, ESCO1, ZEB2, RN7SL521P, RHOBTB3, MZF1-AS1, DUS3L, RNF5, VPS37B, STK38L, SLC35A2,
PLEKHJ1, PFN3, HSPB1, ZFP91, ZFP91-CNTF, ZNF394, VGF, NKIRAS1, PPP1R13L, POLR1G, ZNF335, TOR1B, NR1D2, E2F3, C6orf47, FBXL15, PRELID3B, RNU6-777P, STK17A, PRR7-AS1, GDF15, P2RX6, MIR6729, TBX10, RNU6-710P,
HOXB9, KMT2D, SOX4, RN7SL363P, EIF4E, RNA5SP443, PCGF1, HAGH, FASTK, SCYL1, AP1S1, SDE2, FAHD1, RECQL4, LRRC14, SLC33A2, LINC01004, RNY4P16, H4C3, TSLIG3C, NARF, MIR7114, LINC01003, CFL1, SF3A2,
BRICD5, LINC02881, ATL1, HSPA8, TMCO1, CDC42, LYL1, RNU1-52P, MIR181C, RNF166, CTU2, TBX1, RPS7, NINJ2, COL4A2-AS1, MIR6833, CDC25C, POLR2A, KDM3B, RNVU1-6, PAGR1, MIR181D, UCK2, ZBTB4, PDE4D,
PRAG1, CD7, RNA5SP146, CCNL1, CYP51A1-AS1, KIF2C, TAF8, FBXW8, CCND3, TXN2, LSM5, AVL9, KMT2E, GSC2, LINC01719, ASIC4, ADNP-AS1, SLC39A13, FAM174C, CUEDC2, KMT2E-AS1, TMUB1, ADNP, ARRDC1, SAMD10,
NAGLU, MIR6789, CSK, TRAF3IP3, ZNHIT2, H1-6, AGRN, HLA-DMB, MGARP, LINC00690, RN7SL574P, ADAMTSL4, MIR4257, TRDC, RNA5SP95, RNU6-336P, YPEL3, FNBP1, TATDN3, LINC01012, DECR2, NSL1, SIT1, ELAPOR1, PDCD1LG2,
MRPL58, GLI4, IER5, HBS1L, ENTPD8, EXD3, NOXA1, PRPF6, ZP3, SAPCD1-AS1, H3C12, RETN, MCEMP1, FALEC, CD72, H2AC17, TRAPPC5, CCAR2, CFAP276, TMC6, H2BC12, NCOA3, H4C8, PROCA1, ARMC12,
CNN2, CCDC107, FURIN, H2BC17, SLC35G6, RNU6-2, RNVU1-34, HOXB-AS4, TMEM243, ZC3H10, CCL3, TUBB3, NELFCD, ESYT1, AGAP3, MDC1-AS1, H2AC12, MRPL16, TMEM259, RPL27, IPO13, PPP5D1P, PBRM1, SNORD19, SNORD19B,
SNORD69, GNG7, SNRPD1, MIR6088, SNHG30, SNORD7, AP2B1, ZNF775, SECTM1, INO80B, SAPCD1, CALM3, MIR661, INO80B-WBP1, EZR, GNB1L, VWA7, RTL10, CYB5R4, GRIN3B, PEX12, EZR-AS1, RNU6-451P, ZNF512B, ZSCAN16-AS1,
HCG9, NXF1, MIR3143, RN7SL473P, PIK3C2B, TAF13, MIR6747, THAP3, MSRB1, TVP23A, FMC1-LUC7L2, LBX2, PPM1F, PHIP, ZC3H8, RPL41, RNU6-950P, PDCD4, RNU7-14P, NDUFV2-AS1, LUC7L2, SMIM1, NFKBIE, TBC1D7, ANKRD12,
WFIKKN1, MIRLET7I, C6orf47-AS1, LINC01465, MIIP, TMC8, TNFSF14, TRDJ3, SIRT4, ZSCAN9, TMED7, IBA57-DT, LOXL3, PYGO2, ACKR3, FBRS, BSG, WBP1, IBA57, RNASE11, CSTB, PDCD4-AS1, ITGB1-DT, ISCU, MED15,
SNAI3, KLHL22, LINC01132, CIC, CCDC117, LINC02205, MRPS10, XXYLT1, LBX2-AS1, NUDT8, SNORD14C, RNU6-510P, CLEC16A, RN7SL128P, TMCO2, LNPEP, TRDD3, TRDJ1, TRDJ4, TRDJ2, IFT56, SLC35B1, RN7SL600P, RYR1, ZMPSTE24,
MDM4, RRP1, CYBC1, RNU6-607P, ESS2, KANSL1-AS1, FMC1, ZNF770, AQR, ELK1, RNU6-850P, MAF1, TET2-AS1, SART3, SF3A3, SNORD14D, VPS18, PLK3, WDR18, CDK6, LRRC25, KLHDC4, NME4, SKAP1, MIR6883,
ZBTB17, STK17B, RN7SL744P, EEF1A1, RN7SL116P, TP63, DCST2, RPS29, SLC16A3, DCST1, ECM1, MIR1227, ZC3H6, RYBP, C8orf58, AGER, HIP1, CCDC24, ST3GAL2, ABHD2, PKM, SLC27A5, SNRPD2, LRRC24, QPCTL,
MIR4530, LRR1, LINC01252, CD151, FOSL2, GABARAP, PHF23, DVL2, RNU7-11P, WDR97, SYDE2, HSPE1-MOB4, PLEKHG2, SMIM14, RNU6-1214P, SHARPIN, SNORD14E, BLK, CYP51A1, IL21R-AS1, CHRAC1, UBE2D2, PCBP1, HSPE1, CIAO3,
MIR4513, ZKSCAN8, FBXO17, IL2RA, PKMYT1, GNL3, LHFPL1, MOGS, SERPINB9, C21orf91, MLLT6, REV1, RNU7-26P, GRHPR, LINC02541, AP3M2, H4C7, MIR3917, BRF2, TGFBR1, NARF-AS1, RNU7-60P, RHOV, EPGN, ACTA2-AS1,
CCL4, SLTM, ZSCAN16, GREP1, SLC71A1, TMED7-TICAM2, TICAM2, CCDC57, CDKN2AIP, C20orf181, NRTN, SLC2A4, MUS81, RN7SL569P, LINC00862, RIPPLY2, PDE7A, LINGO3, COLEC11, F2R, TMEM242, PIM1, STMN1, RNY4P18, ITPR1,
PHOSPHO1, POFUT4, RNU6-9, DLGAP1-AS2, MIR631, PLOD1, EZH2, PHACTR2, IL18RAP, MIR4772, COA4, RBL1, EEF1G, BRAT1, TMEM68, RNU11, LHX4, ITPR1-DT, TGS1, OR2A4, IQCE, POLG, MIR146B, GPT, MED16,
BIRC6, PAAF1, CLTC, RHEBL1, DIP2A, SMARCC1, EIF4A2, LRRC47, CRACR2B, ZFP36, ZNRF3-AS1, POLR3D, CBLL1, HEXIM2, RN7SL174P, MIR1207, NEDD9, KIF5B, MIR320A, MIR200CHG, MIR196A1, ACTL6B, GNB2, RGS16, NKD1,
DNASE1L2, RNA5SP362, TOR1A, PNMT, DEXI, PTEN, BEND6, IFNLR1, MVP, TMEM179B, CHASERR, TRAK2, LINC02455, PSMG1, KLLN, KDM7A-DT, TOMM22, ARL14EP, DST, KDM7A, BAZ2B, PLEKHF2, ADAMTSL4-AS1, MIR200C, EGLN3-AS1,
MIR324, GPN3, FAM216A, PNPLA2, KDM5C, SSBP2, RNA5SP127, MRPL49, DLG4, BRD2, NARF-IT1, COA1, GBA1, DOP1A, FRMD8, LMAN1, JOSD1, F2RL3, YWHAG, RNA5SP301, TTC7A, IFI35, ADCK5, SPCS1, MIR6855,
NCKAP1, PRAME, EED, CDC73, MIR148B, MIR141, SNORD2, MIR4734, C8orf82, TNS4, NOM1, HMBS, TBL2, MAN1A2, FAU, BLVRA, TRIM69, HLA-DMA, ODC1, HOXB7, FAM53C, H3C8, H2BC10, POLR2L, BLNK,
TFAP4, MIR4632, PPP3CB-AS1, PRR22, TSPAN4, PDE6D, ARID2, MYG1, UBE3D, ZSWIM6, EHD4, ZNF593, SYTL3, PLA2G4E-AS1, FMO5, MIR4651, DAPK1-IT1, CATSPER4, CX3CL1, BCR, MRPL53, RN7SL546P, RIC1, SNORA80B, RN7SL301P,
GLT8D1, ARPP19, ANKRD13C-DT, TMEM230, CHD1L, NFATC3, ANKRD13C, CTPS1, PLN, NIBAN3, NFYC-AS1, ARID3B, ATL2, PPP3CB, C1orf232, H3C7, NFYC, USP12-AS1, CCDC142, TTC31, ZBTB33, MIR6748, IKZF1, TARS2, PGLS,
MIR6787, HDHD3, ARID1A, ARF6, ALAD, CUL1, VPS25, DSTYK, MIR548AT, XBP1, LINC01413, MIR6514, MLST8, HMX3, SMARCD2, KCNK1, MAP3K14, RNF138, TMEM109, CARINH, NAMPT, DPY19L4, ATN1, AHDC1, SBNO1,
MIR8072, TMEM223, ELP5, VTRNA1-1, GIP, GRHL3, ID2, ACADVL, PAQR4, SF3B6, TMEM151B, FAM228B, LINC00844, BCL6, H2BC9, CAMK4, RAB8A, NUP43, PCMT1, LINC02324, ZC3HC1, MBD2, LRRN3, HFE, LINC00528,
LHFPL2, TCAP, MIR4722, TES, PMAIP1, CCL22, ZG16, FKBP15, PLEKHN1, ENAM, KLHDC10, CTDNEP1, SNAP23, SLC31A1, ZNF106, GASAL1, PIK3R6, SLC7A6, LEF1, MIR1248, SNORA81, REPIN1, TSEN54, SUB1, USPL1,
LINC01063, COPS7B, AGFG2, HMGB1, ARHGAP31, LTK, CILK1, MC1R, USP20, RNA5SP429, LZTR1, COLGALT2, ORAI2, PDXK, GUCA1B, SLC25A12, ATP6V1G2, DLGAP1-AS1, ZNF276, TRMT2A, NDFIP1, SLCO4A1, MIR4488, RICTOR, DNAAF2,
NFKBIA, TNIK, LRRC10B, METAP1D, CASKIN2, MBOAT1, VPS9D1, SEC31A, THAP9-AS1, MARF1, ID2-AS1, ZBTB2, ZBTB48, C9orf78, NDE1, CSPP1, MIR484, SNHG11, SH3GL1, SNORA63, EIF2B4, DIP2A-IT1, SNX17, NFKB2, THAP9,
ZMAT2, GTPBP1, NFKBIL1, RANBP1, MIR193A, MIR183, CMIP, CDC42-IT1, CLDN7, MAP3K5, CNKSR1, FUCA1, RNU4-18P, RABEPK, SORBS1, STXBP2, FAM167A, KIFAP3, ATP6V1G2-DDX39B, MIR96, ARHGEF1, ZNF77, SLC38A2, SAMSN1-AS1, MRPL44,
SLFN14, ZNF821, PRDX3, TLE6, SNORA4, PBX2, GTF2F2, H4C16, HCG11, MIR6816, NSMF, TFAM, ARL6IP1, MCM4, PRKDC, MIR6848, ZNF598, GPR107, PCIF1, MCL1, F11R, TNFRSF19, NPW, SLC25A45, LSG1,
YBX2, MTSS2, LEF1-AS1, CUX1, ATF3, BID, TXLNB, RNU7-169P, RNU4-90P, PPP6R1, HMOX1, HIRA, RNU6-148P, H2AC15, PROSER3, RN7SL200P, MIR642A, HSPB6, LINC01258, RWDD1, NFKB1, SCARNA12, FAM174B, HCG14, MIR7846,
TNFRSF1B, TET2, RNVU1-3, CD3E, PLXNA2, GPR25, MGAT4B, KRT10, MBLAC1, EVPLL, LINC01381, UCKL1, TK1, LINC01963, WNK4, HHLA2, RN7SL734P, MIR6755, NEIL1, ZNF296, GEMIN7, TCP10L2, SNORA37
